# TG(18:3(9Z,12Z,15Z)/24:0/20:5(5Z,8Z,11Z,14Z,17Z))

Organism: Homo sapiens
Source: Harmonizome dataset HMDB Metabolites of Enzymes
Set type: metabolite
Association: protein-metabolite associations by manual literature curation
Measurement: association by literature curation

Genes (34):
CETP APOA5 LIPE APOC3 SLC27A1 LIPA CD36 LPL P4HB PNPLA3 PNLIP CPT1B CES1 CEL APOA4 APOB PNLIPRP1 LIPF DGAT2 MOGAT3 MGLL APOE PLB1 CPT2 MOGAT1
MOGAT2 DGAT1 PNLIPRP2 PNPLA4 APOA1 LIPG CPT1A LIPC MTTP

Link: http://www.hmdb.ca/metabolites/HMDB55193
